# negative regulation of superoxide anion generation

Organism: Homo sapiens
Source: Gene Ontology annotations
Aspect: biological process
Evidence codes: IEA electronic annotation

Any process that stops, prevents, or reduces the frequency, rate or extent of enzymatic generation of superoxide by a cell.

Genes annotated directly (1):
- PON3 (paraoxonase 3): involved in, IEA

Identifier: GO:0032929
Synonyms: down regulation of superoxide release; down-regulation of superoxide release; downregulation of superoxide release; negative regulation of superoxide release
Parent terms: is a regulation of superoxide anion generation; is a negative regulation of reactive oxygen species metabolic process
Regulates: negatively regulates superoxide anion generation
